Relations of Homo sapiens TRIM4 in curated interaction databases, through Pathway Commons

TRIM4 interacts with AGR2 (BioGRID) [PMID 30575818]; ANLN (BioGRID) [PMID 31586073]; B2M (IntAct) [PMID 28169297]; B4GALT2 (BioGRID) [PMID 33961781]; BIRC3 (BioGRID) [PMID 30948266]; BRD4 (BioGRID) [PMID 33567268]; CFTR (IntAct) [PMID 36012204]; CHMP4B (BioGRID) [PMID 31586073]; CHMP4C (BioGRID) [PMID 31586073]; CIT (BioGRID) [PMID 31586073]; CUL3 (BioGRID) [PMID 35563538]; DUSP16 (BioGRID) [PMID 33961781]; ECT2 (BioGRID) [PMID 31586073]; EZH2 (BioGRID) [PMID 27634302]; FPR2 (IntAct/BioGRID) [PMID 28514442, 33961781]; H3-5 (BioGRID) [PMID 35843886]; HNF4A (BIND) [PMID 14988562]; KDM1A (BioGRID) [PMID 34529741]; KIF14 (BioGRID) [PMID 31586073]; KIF20A (BioGRID) [PMID 31586073]; KNSTRN (BioGRID) [PMID 33961781]; LTBR (IntAct/BioGRID) [PMID 26186194, 28514442, 33961781]; MDM2 (IntAct/BioGRID) [PMID 22493164]; METTL14 (IntAct/BioGRID) [PMID 29507755]; NCAPD3 (IntAct) [PMID 29028794].
TRIM4 interacts with NUBP1 (BioGRID) [PMID 33961781]; P4HB (IntAct/BioGRID) [PMID 26186194, 28514442, 33961781]; PLEKHA4 (BioGRID) [PMID 31091453]; PRC1 (BioGRID) [PMID 31586073]; PRDX1 (BioGRID) [PMID 26524401]; RAB31 (IntAct/BioGRID) [PMID 26186194, 28514442, 33961781]; RAB39B (IntAct/BioGRID) [PMID 28514442, 33961781]; RB1CC1 (BioGRID) [PMID 34226595]; RIPK4 (BioGRID) [PMID 26972000]; RPS3 (BioGRID) [PMID 35843886]; RPSA (BioGRID) [PMID 35843886]; SET (BioGRID) [PMID 35843886]; SUZ12 (BioGRID) [PMID 27634302]; TMEM259 (BioGRID) [PMID 32738194]; TRAK1 (BioGRID) [PMID 33961781]; TRIM33 (BioGRID) [PMID 31753913]; TRIM41 (IntAct/BioGRID) [PMID 22493164]; TRIM67 (BioGRID) [PMID 36215168]; TRIM69 (IntAct/BioGRID) [PMID 28514442, 33961781]; TRPM8 (BioGRID) [PMID 33037615]; UBA1 (BioGRID) [PMID 33037615]; UBQLN2 (BioGRID) [PMID 33277362]; USP37 (BioGRID) [PMID 26299517]; VIRMA (BioGRID) [PMID 29507755]; YWHAQ (BioGRID) [PMID 35843886].